Disease: preaxial polydactyly II
Species: Mus musculus
Database: Alliance of Genome Resources disease annotations
Description: A polydactyly characterized by the presence of 3 phalanges within the thumb that has material basis in heterozygous mutation in the ZRS, a regulatory element of SHH, on chromosome 7q36.
Identifier: DOID:0060986
Synonyms: polydactyly of a triphalangeal thumb; POLYDACTYLY OF TRIPHALANGEAL THUMB; PPD2; TPT; TPT-PS syndrome; triphalangeal thumb with polydactyly
Parent terms: is a autosomal dominant disease; is a Congenital Foot Deformities; is a Preaxial Polydactyly
Evidence codes: IEA electronic annotation

Associated genes (2):
- Shh (sonic hedgehog signaling molecule): implicated via orthology, IEA based on SHH (Hsa)
- Lmbr1 (limb region 1): implicated via orthology, IEA based on LMBR1 (Hsa)
